ccm2
Homo sapiens, Harmonizome dataset GeneRIF Biological Term Annotations

cerebral cavernous malformation 2. This gene encodes a scaffold protein that functions in the stress-activated p38 Mitogen-activated protein kinase (MAPK) signaling cascade. The protein interacts with SMAD specific E3 ubiquitin protein ligase 1 (also known as SMURF1) via a phosphotyrosine binding domain to promote RhoA degradation. The protein is required for normal cytoskeletal structure, cell-cell interactions, and lumen formation in endothelial cells. Mutations in this gene result in cerebral cavernous malformations. Multiple transcript variants encoding different isoforms have been found for this gene.[provided by RefSeq, Nov 2009] (NCBI Entrez Gene Database, 83605)

Set type: biological term
Association: gene-biological term associations from literature-supported statements describing functions of genes
Measurement: association by literature curation

Genes (5):
- PDCD10 (programmed cell death 10)
- CCM2 (CCM2 scaffold protein)
- STK25 (serine/threonine kinase 25)
- KRIT1 (KRIT1 ankyrin repeat containing)
- NTRK1 (neurotrophic receptor tyrosine kinase 1)
